Organism: Homo sapiens
Source: TransmiR v3, literature

Repressed microRNAs (1):
- hsa-mir-139: Molm-13, ChIP; PMID 34741119

Transcription factor: POLR2M (RNA polymerase II subunit M)
